Organism: Homo sapiens
Source: miEAA, TransmiR Transcription factors precursor

microRNAs (27):
hsa-mir-3180-5, hsa-mir-6811, hsa-mir-3648-2, hsa-mir-8078, hsa-mir-6770-1, hsa-mir-3180-1, hsa-mir-663a, hsa-mir-3180-3, hsa-mir-3133, hsa-mir-6511b-1, hsa-mir-1225, hsa-mir-4485, hsa-mir-6831, hsa-mir-6766, hsa-mir-217, hsa-mir-6511a-1, hsa-mir-3180-2, hsa-mir-4521, hsa-mir-1303, hsa-mir-4727, hsa-mir-1322, hsa-mir-760, hsa-mir-1182, hsa-mir-6770-3, hsa-mir-10396a,
hsa-mir-31, hsa-mir-4638

microRNA set: SUZ12
